# chr20 3917494 3917563

Organism: Homo sapiens
Source: miEAA, miRBase Cluster precursor

microRNAs (2):
- hsa-mir-103a-2
- hsa-mir-103b-2
